# positive regulation of cortisol secretion

Organism: Mus musculus
Source: Gene Ontology annotations
Aspect: biological process
Evidence codes: IEA electronic annotation; ISO sequence orthology

Any process that activates or increases the frequency, rate or extent of the regulated release of cortisol from a cell.

Genes annotated directly: involved in, IEA; ISO (4):
Galr1, Gal, Crh, Ghrl

Identifier: GO:0051464
Synonyms: up regulation of cortisol secretion; up-regulation of cortisol secretion; upregulation of cortisol secretion
Parent terms: is a regulation of cortisol secretion; is a positive regulation of glucocorticoid secretion
Regulates: positively regulates cortisol secretion
